Organism: Homo sapiens
Source: Probes & Drugs

Targets (8):
- ASPH (aspartate beta-hydroxylase): biochemical pActivity 4.96
- BBOX1 (gamma-butyrobetaine hydroxylase 1): biochemical pActivity 4.89
- EGLN1 (egl-9 family hypoxia inducible factor 1): inhibitor; biochemical pActivity 6.96
- EGLN2 (egl-9 family hypoxia inducible factor 2): inhibitor; drug target
- EGLN3 (egl-9 family hypoxia inducible factor 3): inhibitor; drug target
- HIF1AN (hypoxia inducible factor 1 subunit alpha inhibitor): biochemical pActivity 4.68
- KDM8 (lysine demethylase 8 (putative)): biochemical pActivity 5.07
- P4HTM (prolyl 4-hydroxylase, transmembrane): inhibitor; drug target

Compound: DAPRODUSTAT
